postsynaptic endocytic zone
Homo sapiens, Gene Ontology annotations

A stably positioned site of clathrin adjacent and physically attached to the postsynaptic specialization, which is the site of endocytosis of post-synaptic proteins.

Identifier: GO:0098843
Parent terms: is a cellular anatomical structure; part of postsynapse
Aspect: cellular component
Evidence codes: IBA biological aspect of ancestor; IDA direct assay; IEA electronic annotation; IMP mutant phenotype; NAS non-traceable author statement

Genes annotated directly (3):
- CALY (calcyon neuron specific vesicular protein): is active in, IDA (part of neocortex) PMID:16595675; IMP (part of neocortex) PMID:16595675
- GRIA2 (glutamate ionotropic receptor AMPA type subunit 2): located in, NAS (part of excitatory synapse) PMID:20032460
- RNF216 (ring finger protein 216): is active in, IBA

Genes annotated directly: is active in, IEA (8):
HIP1R AP2B1 CLTC AP2A1 FCHO1 EPS15 ITSN1 CLTA

Complexes and other annotated entities (1):
- Amyloid-beta protein 42 oligomeric complex: located in, NAS (part of excitatory synapse) PMID:20032460
